IER3IP1 (Homo sapiens): relations recorded in curated interaction databases

IER3IP1 interacts with ADCY9 (IntAct/BioGRID) [PMID 28514442]; AIG1 (IntAct/BioGRID) [PMID 32296183]; ANKRD34A (IntAct) [PMID 16169070]; C19orf18 (IntAct/BioGRID) [PMID 32296183]; CDIPT (IntAct/BioGRID) [PMID 32296183]; CERS2 (IntAct/BioGRID) [PMID 32296183]; CERS4 (IntAct/BioGRID) [PMID 32296183]; CSNK2B (IntAct/BioGRID) [PMID 21900206]; CST1 (IntAct/BioGRID) [PMID 32296183]; CYSTM1 (BioGRID) [PMID 22939629]; DPM3 (IntAct/BioGRID) [PMID 32296183]; EBP (IntAct/BioGRID) [PMID 32296183]; ELAVL1 (BioGRID) [PMID 19322201]; ELOVL4 (IntAct/BioGRID) [PMID 32296183]; ERMP1 (IntAct/BioGRID) [PMID 32296183]; FAM210B (IntAct/BioGRID) [PMID 32296183]; FAM3C (BioGRID) [PMID 22939629]; FCER1G (BioGRID) [PMID 32296183]; GJB1 (IntAct/BioGRID) [PMID 32296183]; GNG5 (IntAct/BioGRID) [PMID 28514442]; GOSR2 (IntAct/BioGRID) [PMID 32296183]; GPR42 (IntAct/BioGRID) [PMID 32296183]; HERPUD2 (IntAct/BioGRID) [PMID 32296183]; JAGN1 (IntAct/BioGRID) [PMID 32296183]; KCNA1 (IntAct/BioGRID) [PMID 32296183].
IER3IP1 interacts with MOSPD3 (IntAct/BioGRID) [PMID 32296183]; MOV10 (BioGRID) [PMID 22658674]; PEBP1 (IntAct/BioGRID) [PMID 31980649]; PEX12 (IntAct/BioGRID) [PMID 32296183]; PIGP (IntAct/BioGRID) [PMID 32296183]; PLP1 (IntAct/BioGRID) [PMID 32296183]; POMK (IntAct/BioGRID) [PMID 32296183]; PTBP3 (IntAct) [PMID 22575643]; PTPRG (IntAct/BioGRID) [PMID 28514442]; RER1 (BioGRID) [PMID 35271311]; RGS2 (IntAct/BioGRID) [PMID 21900206]; SCN3B (IntAct/BioGRID) [PMID 32296183]; SLC30A4 (IntAct/BioGRID) [PMID 32296183]; SMG1 (BioGRID) [PMID 36736316]; TK1 (IntAct/BioGRID) [PMID 21900206]; TM4SF18 (IntAct/BioGRID) [PMID 32296183]; TMEM128 (IntAct/BioGRID) [PMID 32296183]; TMEM14A (IntAct/BioGRID) [PMID 32296183]; TMEM14B (IntAct/BioGRID) [PMID 32296183]; TMEM167A (IntAct/BioGRID) [PMID 32296183]; TMEM237 (IntAct/BioGRID) [PMID 32296183]; TMEM258 (IntAct/BioGRID) [PMID 32296183]; TMEM80 (IntAct/BioGRID) [PMID 32296183]; TMEM86B (IntAct/BioGRID) [PMID 32296183]; TMPPE (IntAct/BioGRID) [PMID 32296183].
IER3IP1 interacts with TMX2 (IntAct/BioGRID) [PMID 32296183]; TRAF6 (IntAct) [PMID 17353931]; TRHR (IntAct/BioGRID) [PMID 32296183]; UBQLN1 (IntAct/BioGRID) [PMID 32296183]; VIRMA (BioGRID) [PMID 29507755]; VPS13C (IntAct/BioGRID) [PMID 28514442, 33961781]; WASHC3 (IntAct/BioGRID) [PMID 28514442, 33961781]; YIPF4 (IntAct/BioGRID) [PMID 32296183]; YIPF5 (BioGRID) [PMID 35271311]; ZFYVE27 (IntAct/BioGRID) [PMID 32296183].